Organism: Homo sapiens
Source: Harmonizome dataset GeneRIF Biological Term Annotations
Set type: biological term
Association: gene-biological term associations from literature-supported statements describing functions of genes
Measurement: association by literature curation

Genes (14):
- P2RX7 (purinergic receptor P2X 7)
- COL1A1 (collagen type I alpha 1 chain)
- IL6R (interleukin 6 receptor)
- TNFRSF11B (TNF receptor superfamily member 11b)
- SHBG (sex hormone binding globulin)
- TBXT (T-box transcription factor T)
- RUNX2 (RUNX family transcription factor 2)
- LRP5 (LDL receptor related protein 5)
- TNFSF11 (TNF superfamily member 11)
- ESR1 (estrogen receptor 1)
- IGF1 (insulin like growth factor 1)
- TNFRSF11A (TNF receptor superfamily member 11a)
- ADIPOR1 (adiponectin receptor 1)
- MTHFR (methylenetetrahydrofolate reductase)

Set: femur
The bone that extends from the pelvis to the knee, being the longest and largest bone in the body; its head articulates with the acetabulum of the hip bone, and distally, the femur, along with the patella and tibia, forms the knee joint. (BRENDA Tissue and Enzyme Source Ontology, BTO_0001284)
